Disease: ocular hypertension
Species: Rattus norvegicus
Database: Rat Genome Database disease ontology annotations
Description: An eye disease that is characterized by elevated intraocular pressure in the absence of optic nerve damage or visual field loss.
Identifier: DOID:9282
Synonyms: ocular hypertensions; Suspect Glaucoma; suspect glaucomas
Parent terms: is a eye disease
Child terms with annotated genes: glaucoma (185)
Evidence codes: IEP expression pattern; ISO sequence orthology

Genes annotated directly (25):
- Acsm3 (acyl-CoA synthetase medium-chain family member 3): IEP PMID:17102796
- Apoa1 (apolipoprotein A1): IEP PMID:18626730
- Aqp4 (aquaporin 4): ISO PMID:22943863
- Bcl2l1 (Bcl2-like 1): IEP PMID:17640403
- Bmp4 (bone morphogenetic protein 4): ISO PMID:11722794
- C1qb (complement C1q B chain): IEP PMID:16677633
- C3 (complement C3): IEP PMID:16677633
- Cdkn1a (cyclin-dependent kinase inhibitor 1A): ISO PMID:14985792
- Col1a1 (collagen type I alpha 1 chain): ISO PMID:19797236
- Cryaa (crystallin, alpha A): IEP PMID:18626730
- Cryba1 (crystallin, beta A1): IEP PMID:17102796
- Ddit3 (DNA-damage inducible transcript 3): ISO from CTD PMID:24691439
- Fas (Fas cell surface death receptor): IEP PMID:17045251
- Gli1 (GLI family zinc finger 1): IEP PMID:20071678
- Mmp1 (matrix metallopeptidase 1): ISO from CTD PMID:20089869 | treatment, ISO PMID:20089869
- Mmp2 (matrix metallopeptidase 2): IEP PMID:19575923
- Mmp9 (matrix metallopeptidase 9): IEP PMID:19575923
- Myoc (myocilin): IEP PMID:17102796; ISO PMID:20107173; ISO PMID:23322580 | treatment, ISO PMID:23322580
- Nr3c1 (nuclear receptor subfamily 3, group C, member 1): ISO from CTD PMID:17563720
- Opa1 (OPA1, mitochondrial dynamin like GTPase): IEP PMID:21220562
- Sh3pxd2b (SH3 and PX domains 2B): ISO from CTD PMID:28719234
- Shh (sonic hedgehog signaling molecule): IEP PMID:20071678
- Smo (smoothened, frizzled class receptor): IEP PMID:20071678
- Sod1 (superoxide dismutase 1): IEP PMID:18626730
- Tpi1 (triosephosphate isomerase 1): IEP PMID:18626730

Further genes annotated to more specific terms (176):
Ace2, Acvr1, Adamts10, Adamts17, Adipoq, Adrb1, Adrb2, Afap1, Ago2, Agpat1, Anapc2, Anxa3, Apoa4, Apoc3, Apoe, Arhgef12, Arid1b, Asb10, Atf2, Atxn2, Bad, Bax, Bcl2, Bcor, Bdnf,
Becn1, Bex3, Bptf, Cacna1a, Card10, Cat, Cav1, Cav2, Ccnd2, Ccr5, Cdk13, Cdkn1b, Cdkn2a, Cdkn2b, Cfh, Chat, Chd7, Clu, Cntf, Col11a1, Col18a1, Col4a1, Col6a3, Crebbp, Crp,
Cx3cr1, Cyp1b1, Ddx3x, Edn1, Eef2, Efemp1, Eln, Epdr1, Epo, Epor, Esr2, Fastkd1, Fat4, Fbn1, Fermt2, Flt1, Fndc3b, Foxc1, Foxd3, Frem2, Gem, Glis3, Glul, Gmds, Gnaq,
Gpnmb, Gstm1, Gstt1, Gucy1a1, Hdac1, Heph, Hgf, Hnf4a, Hspd1, Id1, Ids, Ifih1, Ift140, Il10, Il2, Il6, Jun, Kcna1, Kcnq2, Kdr, Klhl7, Lamb2, Lgr4, Lingo1, Loxl1,
Ltbp2, Lyst, Map1lc3a, Mas1, Mbl2, Meis2, Mettl23, Mir145, Mir200c, Mthfr, Muc5ac, Mylk, Myrf, Nefh, Nf1, Ngf, Ngfr, Nhs, Nmnat3, Nos3, Ntf4, Ntm, Ntrk1, Ntrk2, Ogg1,
Optn, Pax6, Pbx1, Pitx2, Plekha7, Pomp, Pon1, Prps1, Prss56, Ptch1, Ptgs1, Ptgs2, Ptpn11, Rbms3, Rftn1, RT1-Bb, RT1-Db1, Sbf2, Selenbp1, Serpine1, Slc19a2, Slc1a1, Slc1a3, Slc4a4, Sncg,
Sod2, Sqstm1, Stra6, Tap1, Tbce, Tbk1, Tdrd7, Tek, Tfap2b, Tgfb2, Thbs1, Tlcd5, Tlr4, Tmco1, Tnf, Tp53, Trpm3, Txn1, Txnip, Txnrd2, Tyr, Vegfa, Vldlr, Wdr36, Xylt2,
Zeb1
